GO0032743 positive regulation of interleukin 2 production
Mus musculus, miEAA, miRWalk GO mature

microRNAs (5):
mmu-miR-136-5p, mmu-miR-146a-5p, mmu-miR-181a-5p, mmu-miR-340-5p, mmu-miR-34b-5p
